# 4930539E08Rik

Organism: Mus musculus
Source: miEAA, miRTarBase mature

microRNAs (8):
mmu-miR-101b-3p, mmu-miR-3090-3p, mmu-miR-323-3p, mmu-miR-144-3p, mmu-miR-338-3p, mmu-miR-101a-3p, mmu-miR-495-3p, mmu-miR-1192
